GO term: maintenance of transcriptional fidelity during transcription elongation by RNA polymerase II
Species: Dictyostelium discoideum
Database: Gene Ontology annotations
Description: Suppression of the occurrence of transcriptional errors, such as substitutions and/or insertions of nucleotides that do not correctly match the template base, during the process of transcription elongation from an RNA polymerase II promoter.
Identifier: GO:0001193
Synonyms: maintenance of transcriptional fidelity during DNA-dependent transcription elongation from RNA polymerase II promoter; maintenance of transcriptional fidelity during DNA-templated transcription elongation from RNA polymerase II promoter
Parent terms: is a maintenance of transcriptional fidelity during transcription elongation; part of transcription elongation by RNA polymerase II
Aspect: biological process
Evidence codes: IBA biological aspect of ancestor

Genes annotated directly (1):
- rpb9 (RNA polymerase II core subunit): involved in, IBA
